microRNA set: PPFIA1
Species: Homo sapiens
Database: miEAA, NPInter mature

microRNAs (59):
- hsa-miR-1206
- hsa-miR-1207-3p
- hsa-miR-1229-3p
- hsa-miR-1236-3p
- hsa-miR-124-3p
- hsa-miR-130b-3p
- hsa-miR-135a-5p
- hsa-miR-135b-3p
- hsa-miR-141-3p
- hsa-miR-142-3p
- hsa-miR-204-5p
- hsa-miR-2053
- hsa-miR-2054
- hsa-miR-211-5p
- hsa-miR-2115-3p
- hsa-miR-221-3p
- hsa-miR-223-3p
- hsa-miR-26b-3p
- hsa-miR-29a-3p
- hsa-miR-29b-2-5p
- hsa-miR-3133
- hsa-miR-3156-5p
- hsa-miR-3182
- hsa-miR-324-3p
- hsa-miR-326
- hsa-miR-335-3p
- hsa-miR-338-3p
- hsa-miR-339-5p
- hsa-miR-370-3p
- hsa-miR-382-5p
- hsa-miR-4302
- hsa-miR-449b-3p
- hsa-miR-452-3p
- hsa-miR-499a-3p
- hsa-miR-501-3p
- hsa-miR-502-5p
- hsa-miR-548a-5p
- hsa-miR-548b-3p
- hsa-miR-548c-3p
- hsa-miR-548d-3p
- hsa-miR-548h-5p
- hsa-miR-548i
- hsa-miR-548j-5p
- hsa-miR-548n
- hsa-miR-548w
- hsa-miR-559
- hsa-miR-563
- hsa-miR-576-3p
- hsa-miR-578
- hsa-miR-581
- hsa-miR-587
- hsa-miR-603
- hsa-miR-607
- hsa-miR-628-3p
- hsa-miR-636
- hsa-miR-670-5p
- hsa-miR-891b
- hsa-miR-944
- hsa-miR-98-5p
